PMC4496176-oncotarget-06-8687-s003.xls-breast Down-Regulated-05010 Alzheimer S Disease 24
Homo sapiens, Enrichr library Rummagene signatures

Study: PMC4496176
Set type: gene sets mined from supplementary tables of open-access papers
Resource: https://rummagene.com/

Labelled down (16):
CEBPA, CREB1, ESRRA, NF1, POU1F1, PPARG, RBPJ, SOX5, SP3, SREBF1, STAT1, STAT3, TP53, YY1, ZNF143, ZNF219
